Disease: ENCEPHALOPATHY, ACUTE, INFECTION-INDUCED, 9
Species: Rattus norvegicus
Database: Rat Genome Database disease ontology annotations
Description: An autosomal recessive disorder characterized by episodic acute neurodegeneration and developmental regression associated with infections and febrile illness.
Identifier: DOID:9002011
Parent terms: is a brain disease
Evidence codes: ISO sequence orthology

Genes annotated directly (2):
- Cd163 (CD163 molecule): exacerbates, ISO PMID:23149357
- Nup214 (nucleoporin 214): ISO from OMIM; ISO from ClinVar PMID:25741868
